Organism: Gallus gallus
Source: Gene Ontology annotations
Aspect: molecular function
Evidence codes: IBA biological aspect of ancestor; IEA electronic annotation

Genes annotated directly (1):
- OARD1 (O-acyl-ADP-ribose deacylase 1): enables, IBA; IEA

GO term: ADP-ribosylglutamate-[protein] hydrolase activity
Catalysis of the reaction: 5-O-(ADP-D-ribosyl)-L-glutamyl-[protein] + H2O = L-glutamyl-[protein] + ADP-D-ribose + H+.
Identifier: GO:0140293
Synonyms: ADP-ribosylglutamate hydrolase activity
Parent terms: is a hydrolase activity, hydrolyzing N-glycosyl compounds; is a catalytic activity, acting on a protein
